protein import into peroxisome matrix
Homo sapiens, Harmonizome dataset GO Biological Process Annotations 2025

The import of proteins into the peroxisomal matrix. A peroxisome targeting signal (PTS) binds to a soluble receptor protein in the cytosol, and the resulting complex then binds to a receptor protein in the peroxisome membrane and is imported. The cargo protein is then released into the peroxisome matrix. (Gene Ontology, GO_0016558)

Link: http://amigo.geneontology.org/amigo/term/GO:0016558
Set type: biological process
Association: gene-biological process associations from curated gene annotations
Measurement: association by literature curation

Genes (14):
- PEX10 (peroxisomal biogenesis factor 10)
- PEX12 (peroxisomal biogenesis factor 12)
- PEX13 (peroxisomal biogenesis factor 13)
- PEX14 (peroxisomal biogenesis factor 14)
- PEX16 (peroxisomal biogenesis factor 16)
- PEX2 (peroxisomal biogenesis factor 2)
- PEX26 (peroxisomal biogenesis factor 26)
- PEX5 (peroxisomal biogenesis factor 5)
- PEX5L (peroxisomal biogenesis factor 5 like)
- PEX6 (peroxisomal biogenesis factor 6)
- PEX7 (peroxisomal biogenesis factor 7)
- TRIM37 (tripartite motif containing 37)
- USP9X (ubiquitin specific peptidase 9 X-linked)
- ZNF260 (zinc finger protein 260)
